Organism: Candida dubliniensis CD36
Source: Gene Ontology annotations
Aspect: biological process
Evidence codes: IEA electronic annotation

Genes annotated directly (3):
- RHO2 (Rho family GTPase): acts upstream of or within, IEA
- PKC1 (protein kinase C): acts upstream of or within, IEA
- RHO1 (Rho family GTPase): acts upstream of or within, IEA

GO term: regulation of fungal-type cell wall (1->3)-alpha-glucan biosynthetic process
Any process that modulates the frequency, rate or extent of the chemical reactions and pathways resulting in the formation of (1->3)-alpha glucans, compounds composed of glucose residues linked by (1->3)-alpha-D-glucosidic bonds, found in fungal-type cell walls, including those of ascospores.
Identifier: GO:0070610
Synonyms: regulation of fungal type cell wall 1,3-alpha-glucan biosynthetic process; regulation of fungal-type cell wall 1,3-alpha-glucan anabolism; regulation of fungal-type cell wall 1,3-alpha-glucan biosynthesis; regulation of fungal-type cell wall 1,3-alpha-glucan formation; regulation of fungal-type cell wall 1,3-alpha-glucan synthesis; regulation of fungal-type cell wall alpha-1,3-glucan anabolism
Parent terms: is a regulation of fungal-type cell wall biogenesis; is a regulation of cell wall (1->3)-alpha-glucan biosynthetic process
Regulates: regulates fungal-type cell wall (1->3)-alpha-glucan biosynthetic process
